# PD229271

Organism: Homo sapiens
Source: Probes & Drugs

Targets (4):
- HTT (huntingtin): biochemical pActivity 4.45
- ALDH1A1 (aldehyde dehydrogenase 1 family member A1): biochemical pActivity 4.65
- LMNA (lamin A/C): biochemical pActivity 4.9
- MAPT (microtubule associated protein tau): biochemical pActivity 4.88
